pentose-phosphate shunt
Xenopus laevis, Gene Ontology annotations

The metabolic process in which glucose-6-phosphate is oxidized to form carbon dioxide (CO2) and ribulose 5-phosphate, coupled to reduction of NADP+ to NADPH; ribulose 5-P then enters a series of reactions that can yield biosynthetic precursors (ribose-5-phosphate and erythrose-4-phosphate) and glycolytic intermediates (fructose-6-phosphate and glyceraldehyde-3-phosphate).

Identifier: GO:0006098
Synonyms: hexose monophosphate pathway; pentose phosphate pathway; pentose phosphate shunt; pentose-phosphate pathway
Parent terms: is a NADPH regeneration; is a glucose 6-phosphate metabolic process
Child terms with annotated genes: pentose-phosphate shunt, oxidative branch (2); pentose-phosphate shunt, non-oxidative branch (1)
Aspect: biological process
Evidence codes: IEA electronic annotation

Genes annotated directly: acts upstream of or within, IEA (11):
- g6pd.L (glucose-6-phosphate dehydrogenase L homeolog)
- h6pd.L (hexose-6-phosphate dehydrogenase (glucose 1-dehydrogenase) L homeolog)
- h6pd.S (hexose-6-phosphate dehydrogenase (glucose 1-dehydrogenase) S homeolog)
- pgd.L (phosphogluconate dehydrogenase L homeolog)
- pgls.L (6-phosphogluconolactonase L homeolog)
- pgls.S (6-phosphogluconolactonase S homeolog)
- rpe.S (ribulose-5-phosphate-3-epimerase S homeolog)
- rpia.L (ribose 5-phosphate isomerase A L homeolog)
- shpk.L (sedoheptulokinase L homeolog)
- shpk.S (sedoheptulokinase S homeolog)
- taldo1.L (transaldolase 1 L homeolog)
